Organism: Gallus gallus
Source: Gene Ontology annotations
Aspect: molecular function
Evidence codes: IBA biological aspect of ancestor; IEA electronic annotation; ISS sequence or structural similarity

Genes annotated directly (1):
- HMCES (5-hydroxymethylcytosine binding, ES cell specific): enables, ISS; IBA; IEA

GO term: protein-DNA covalent cross-linking activity
Catalysis of the cross-link between a protein and a DNA abasic site, forming a thiazolidine linkage between a DNA ring-opened abasic site and the alpha-amino and sulfhydryl substituents of cysteine residue of the protein.
Identifier: GO:0160129
Parent terms: is a lyase activity
